cardiac atrium morphogenesis (GO:0003209)
Danio rerio, FishEnrichr library GO Biological Process GeneRIF

Set type: genes linked to the term through PubMed papers that mention both

Genes (10):
cyp26a1 nppb tfpi2 rhoua grk3 nppa tal1 cyp26c1 grk5 nkx2-5
